# Anterior medial pole of the DVR, Claustrum

Organism: Pogona vitticeps
Source: singleCellBase
Tissue: Claustrum

Markers, PMID 32051589 (3):
Gng2 Rgs12 Synpr

Subtypes: Anterior medial pole of the dorsal ventricular ridge (DVR) cell
Papers: A claustrum in reptiles and its role in slow-wave sleep
